Organism: Macaca mulatta
Source: Gene Ontology annotations
Aspect: molecular function
Evidence codes: IEA electronic annotation

Genes annotated directly (1):
- PARK7 (Parkinsonism associated deglycase): enables, IEA

GO term: glyoxalase (glycolic acid-forming) activity
Catalysis of the reaction: glyoxal + H2O = glycolic acid. Catalysis occurs in the absence of a cofactor.
Identifier: GO:1990422
Parent terms: is a hydro-lyase activity
